Organism: Gallus gallus
Source: Gene Ontology annotations
Aspect: biological process
Evidence codes: IEA electronic annotation

Genes annotated directly (1):
- BMP4 (bone morphogenetic protein 4): involved in, IEA

GO term: positive regulation of primary miRNA processing
Any process that activates or increases the frequency, rate or extent of primary microRNA processing.
Identifier: GO:2000636
Synonyms: positive regulation of pri-miRNA processing; positive regulation of primary microRNA processing
Parent terms: is a positive regulation of miRNA processing; is a regulation of primary miRNA processing
Regulates: positively regulates primary miRNA processing
